TC-YIK
Homo sapiens, Harmonizome dataset COSMIC Cell Line Gene CNV Profiles

A immortal human uterine cervix-derived cell line cell that has the characteristics: Integrating HPV16, neurosecretory granules(+) (Cell Line Ontology, CLO_0050913)

Set type: cell line
Association: gene-cell line associations by copy number variation of gene across cell lines
Measurement: copy number variation by microarray

High copy number (9):
DEPTOR HAS2-AS1 HAS2 SNTB1 MTBP COL14A1 MRPL13 MIR1204 PVT1

Low copy number (1):
- BTNL3 (butyrophilin like 3)
